JUNB
Homo sapiens, miEAA, miRTarBase mature

microRNAs (27):
hsa-miR-1226-3p, hsa-miR-1289, hsa-miR-155-5p, hsa-miR-1825, hsa-miR-199a-3p, hsa-miR-199a-5p, hsa-miR-199b-5p, hsa-miR-203a-5p, hsa-miR-3169, hsa-miR-3178, hsa-miR-3190-3p, hsa-miR-3202, hsa-miR-3960, hsa-miR-4266, hsa-miR-4302, hsa-miR-4486, hsa-miR-4515, hsa-miR-4533, hsa-miR-4695-5p, hsa-miR-4743-5p, hsa-miR-4779, hsa-miR-5087, hsa-miR-6134, hsa-miR-663a, hsa-miR-6755-5p,
hsa-miR-6781-5p, hsa-miR-8072
